Organism: Mus musculus
Source: Rat Genome Database disease ontology annotations
Evidence codes: IAGP association of genotype and phenotype; ISO sequence orthology

Genes annotated directly (24):
- Myc (Myc proto-oncogene, bHLH transcription factor): IAGP from MouseDO; IAGP PMID:8220424; ISO from CTD; 3 more
- Arid1a (AT-rich interaction domain 1A): ISO from CTD PMID:23143597
- Btk (Bruton agammaglobulinemia tyrosine kinase): ameliorates, ISO PMID:30546948 | treatment, ISO PMID:28474336
- Tcf3 (transcription factor 3): ISO from CTD PMID:17244677
- Smarca4 (SWI/SNF related, matrix associated, actin dependent regulator of chromatin, subfamily a, member 4): ISO from CTD PMID:23143597
- Gna13 (guanine nucleotide binding protein, alpha 13): ISO from CTD PMID:23143597
- Sall3 (spalt like transcription factor 3): ISO from CTD PMID:23143597
- Ret (ret proto-oncogene): ISO from CTD PMID:23143597
- Cct6b (chaperonin containing TCP1 subunit 6B): ISO from CTD PMID:23143597
- Cd40 (CD40 antigen): treatment, ISO PMID:9192773
- Calr (calreticulin): treatment, ISO PMID:10961892; ISO PMID:9858521
- Mir21a (microRNA 21a): treatment, ISO PMID:27991481
- Pik3r1 (phosphoinositide-3-kinase regulatory subunit 1): ISO from CTD PMID:23143597
- Sh2d1a (SH2 domain containing 1A): ISO from ClinVar PMID:10549287
- A4galt (alpha 1,4-galactosyltransferase): ISO from CTD PMID:11482875
- Pbx1 (pre B cell leukemia homeobox 1): ISO from CTD PMID:17244677
- Ftcd (formiminotransferase cyclodeaminase): ISO from CTD PMID:23143597
- Id3 (inhibitor of DNA binding 3): ISO from CTD PMID:23143595
- Pcx (pyruvate carboxylase): ISO from CTD PMID:23143597
- Mllt11 (myeloid/lymphoid or mixed-lineage leukemia; translocated to, 11): ISO from CTD PMID:31587870
- Cd79b (CD79B antigen): treatment, ISO PMID:17374736
- Bcl2l2 (BCL2-like 2): ISO PMID:28094768
- Bbc3 (BCL2 binding component 3): ISO from CTD PMID:18573879
- Mir23b (microRNA 23b): treatment, ISO PMID:27991481

Disease: Burkitt lymphoma
A mature B-cell neoplasm of B-cells found in the germinal center.
Identifier: DOID:8584
Synonyms: African lymphoma; BL; Burkitt's Leukemia; Burkitt's Lymphoma; Burkitt's Tumor; Burkitt's tumor or lymphoma
Parent terms: is a Epstein-Barr virus infectious disease; is a mature B-cell neoplasm
